MLNR
Homo sapiens, miEAA, miRTarBase mature

microRNAs (2):
- hsa-miR-10a-5p
- hsa-miR-26b-5p
